Organism: Rattus norvegicus
Source: Gene Ontology annotations
Aspect: molecular function
Evidence codes: IEA electronic annotation; ISO sequence orthology

Genes annotated directly (1):
- Rtca (RNA 3'-terminal phosphate cyclase): enables, IEA; ISO

GO term: RNA-3'-phosphate cyclase activity
Catalysis of the reaction: ATP + RNA 3'-terminal-phosphate = AMP + diphosphate + RNA terminal-2',3'-cyclic-phosphate.
Identifier: GO:0003963
Parent terms: is a cyclase activity; is a ligase activity, forming phosphoric ester bonds; is a catalytic activity, acting on RNA
